very long-chain fatty acid catabolic process
Xenopus tropicalis, Gene Ontology annotations

The chemical reactions and pathways resulting in the breakdown of a very long-chain fatty acid. A very long-chain fatty acid has an aliphatic tail containing more than 22 carbons.

Identifier: GO:0042760
Synonyms: very-long-chain fatty acid breakdown; very-long-chain fatty acid catabolic process; very-long-chain fatty acid catabolism; very-long-chain fatty acid degradation
Parent terms: is a very long-chain fatty acid metabolic process; is a fatty acid catabolic process
Aspect: biological process
Evidence codes: IBA biological aspect of ancestor

Genes annotated directly: involved in, IBA (4):
abcd1, abcd4, abcd3, abcd2
